Organism: Homo sapiens
Source: DisGeNET, curated associations
Class: Disease or Syndrome

Associated genes (23):
- GJB2 (gap junction protein beta 2): score 0.70; CTD; 1 papers
- SLC26A4 (solute carrier family 26 member 4): score 0.70; CTD, GENOMICS_ENGLAND; 4 papers
- MYH9 (myosin heavy chain 9): score 0.49; GENOMICS_ENGLAND; 1 papers
- GJB3 (gap junction protein beta 3): score 0.45; CTD; 1 papers
- TMC1 (transmembrane channel like 1): score 0.44; GENOMICS_ENGLAND; 1 papers
- LHX3 (LIM homeobox 3): score 0.43; GENOMICS_ENGLAND; 1 papers
- COL2A1 (collagen type II alpha 1 chain): score 0.42; CTD; 1 papers
- COL11A2 (collagen type XI alpha 2 chain): score 0.41; CTD; 1 papers
- LRP2 (LDL receptor related protein 2): score 0.41; CTD; 1 papers
- SOX2 (SRY-box transcription factor 2): score 0.41; GENOMICS_ENGLAND; 1 papers
- ACTB (actin beta): score 0.40; CTD; 1 papers
- COL9A1 (collagen type IX alpha 1 chain): score 0.40; CTD; 1 papers
- FGF3 (fibroblast growth factor 3): score 0.40; CTD; 1 papers
- IRX5 (iroquois homeobox 5): score 0.40; CTD; 1 papers
- RNF13 (ring finger protein 13): score 0.40; GENOMICS_ENGLAND; 1 papers
- DMXL2 (Dmx like 2): score 0.40; GENOMICS_ENGLAND; 4 papers
- ABHD12 (abhydrolase domain containing 12, lysophospholipase): score 0.40; GENOMICS_ENGLAND; 1 papers
- EIF3F (eukaryotic translation initiation factor 3 subunit F): score 0.30; GENOMICS_ENGLAND; 1 papers
- FADD (Fas associated via death domain): score 0.30; CTD; 1 papers
- RIPOR2 (RHO family interacting cell polarization regulator 2): score 0.30; GENOMICS_ENGLAND; 1 papers
- YME1L1 (YME1 like 1 ATPase): score 0.30; GENOMICS_ENGLAND; 1 papers
- GLIS3 (GLIS family zinc finger 3): score 0.30; GENOMICS_ENGLAND; 1 papers
- LRTOMT (leucine rich transmembrane and O-methyltransferase domain containing): score 0.30; GENOMICS_ENGLAND; 1 papers

Disease: Sensorineural Hearing Loss (disorder)
UMLS: C0018784
